# Viral hepatitis

Organism: Homo sapiens
Source: Enrichr library PheWeb 2019
Set type: genes mapped to variants associated with a trait
Resource: http://pheweb.sph.umich.edu/

Genes (17):
ACTL7B, ARPP21, ATP10D, CDH11, CDH7, GMPS, HTR1B, IGF1, MAP4K3, NFIB, NTRK2, RIT2, TASL, TEKT5, TENM2, TFDP2, TSN
